# X-linked spinal muscular atrophy 2

Organism: Homo sapiens
Source: Rat Genome Database disease ontology annotations
Evidence codes: EXP inferred from experiment; IAGP association of genotype and phenotype

A spinal muscular atrophy characterized by neonatal onset of severe hypotonia, areflexia, and multiple congenital contractures associated with loss of anterior horn cells and infantile death that has material basis in hemizygous mutation in the UBA1 gene on chromosome Xp11.3.

Genes annotated directly (2):
- UBA1 (ubiquitin like modifier activating enzyme 1): EXP from CTD; IAGP from ClinVar; IAGP from OMIM; 5 more
- ZC4H2 (zinc finger C4H2-type containing): EXP from CTD PMID:23623388

Identifier: DOID:0111827
Synonyms: Amcx1; Arthrogryposis, X-Linked, Type I; distal AMC, X-linked; Distal Arthrogryposis Multiplex Congenita, X-Linked; infantile-onset X-linked spinal muscular atrophy; Smax2
Parent terms: is a distal arthrogryposis; is a X-linked recessive disease; is a spinal muscular atrophy
